Disease: epidermolytic hyperkeratosis
Species: Mus musculus
Database: Alliance of Genome Resources disease annotations
Description: An ichthyosis that is characterized by generalized erythema, skin blisters and skin fragility, manifested at birth.
Identifier: DOID:4603
Synonyms: BCIE; BIE; bullous congenital ichthyosiform erythroderma; bullous erythroderma ichthyosiforme; bullous erythroderma ichthyosiformis congenita of Brocq; bullous ichthyosiform erythroderma
Parent terms: is a ichthyosis; is a Genetic Skin Diseases
Child terms with annotated genes: epidermolytic hyperkeratosis 1 (1); epidermolytic hyperkeratosis 2 (1)
Evidence codes: IEA electronic annotation; TAS traceable author statement

Associated genes (3):
- Krt10 (keratin 10): implicated, TAS (Krt10<tm1Tmm>) PMID:8603923 | implicated via orthology, IEA based on KRT10 (Hsa)
- Jup (junction plakoglobin): implicated, TAS (Jup<tm1Kem>) PMID:8954745
- Krt1 (keratin 1): implicated, TAS (Krt1<Mhdadsk12>) PMID:16528356 | implicated via orthology, IEA based on KRT1 (Hsa)
